# neurodevelopmental, jaw, eye, and digital syndrome

Organism: Homo sapiens
Source: GenCC gene-disease validity submissions

Genes (1):
- FBXW11 (F-box and WD repeat domain containing 11): limited (autosomal dominant, Ambry Genetics); strong (autosomal dominant, Illumina) PMID:31402090; strong (autosomal dominant, Labcorp Genetics (formerly Invitae)) PMID:31402090; strong (autosomal dominant, G2P) PMID:31402090; 1 more

Identifier: MONDO:0030057
